# abnormality of the synovia

Organism: Homo sapiens
Source: Harmonizome dataset HPO Gene-Disease Associations
Set type: phenotype
Association: gene-phenotype associations by mapping disease genes to disease phenotypes
Measurement: association by data aggregation

Genes (100):
ACTA1, ALDH18A1, AP3B1, ARNT2, ARSB, ATP6V0A2, ATR, B3GALT6, B3GAT3, C12orf57, CANT1, CD96, CHRM3, CHRNG, COL10A1, COL1A1, COL1A2, COL2A1, COL6A1, COL6A2, COL6A3, COL9A3, COLEC11, CPAP, CRTAP,
CUL7, DDR2, DHCR7, DHODH, DYM, DYNC2H1, DYNC2I1, EIF2AK3, EIF4A3, ERCC1, EXOSC3, EYA1, FBN1, FIG4, FKBP10, FLNA, FLNB, GATA1, GDF5, GJA1, GLB1, GLI3, GLRA1, GNPTAB, GSC,
GUSB, HOXA11, HSPG2, HYAL1, INPPL1, KANSL1, KAT6B, KIF22, KMT2D, MATN3, MBTPS2, MKKS, MMP2, MYH3, MYH8, NOD2, NSDHL, OCRL, OFD1, PIEZO2, POMT2, PORCN, PRG4, PTPN11, PUF60,
PYCR1, RAB23, RBM8A, RECQL4, RNU4ATAC, RYR1, SELENON, SERPINF1, SF3B4, SHROOM4, SLC26A2, SLC35A3, SLC35D1, SMAD3, SMARCAL1, SMOC1, SOX9, THRA, TPM2, TPM3, TRPV4, UBE3B, WNT7A, ZC4H2, ZNF469

Link: http://compbio.charite.de/hpoweb/showterm?id=HP:0005262
